Bilateral camptodactyly
Homo sapiens, Human Phenotype Ontology gene annotations

Identifier: HP:0005617
Parent terms: is a Camptodactyly of finger

Genes with this phenotype in their diseases (6):
- APC2 (APC regulator of Wnt signaling pathway 2): Sotos syndrome (ORPHA:821, very rare)
- FBXO11 (F-box protein 11): intellectual developmental disorder with dysmorphic facies and behavioral abnormalities (OMIM:618089, 1/20)
- FBXO28 (F-box protein 28): developmental and epileptic encephalopathy 100 (OMIM:619777, 1/1)
- NSD1 (nuclear receptor binding SET domain protein 1): Sotos syndrome (ORPHA:821, very rare)
- POLR3GL (RNA polymerase III subunit GL): short stature, oligodontia, dysmorphic facies, and motor delay (OMIM:619234, 1/3)
- ZNF407 (zinc finger protein 407): short stature, impaired intellectual development, microcephaly, hypotonia, and ocular anomalies (OMIM:619557, 1/2)
